# TLX1 (T cell leukemia homeobox 1)

Organism: Homo sapiens
Source: ChEA3 tissue library, brain
Content: genes co-expressed with the factor in samples of this tissue

Co-expressed genes (300):
SCNN1B, AQP5, S100A7, MSLN, UNC93A, OBP2B, EHF, PGLYRP4, MPZ, KRT33A, ART3, ALDH3B2, AZGP1, MSLNL, SIX2, LCN2, CRACR2B, KLK5, TJP3, CLEC4F, KCNN4, ATP6V1B1, MFSD6L, AC093162.5, PRSS22,
TTC39A, OBP2A, MGP, AC234582.2, ARSH, IRX4, CAPS, CLDN3, PRR15L, LACRT, BSPRY, C11orf86, CD207, AC234582.1, ODF4, COL9A1, PRSS33, SYT8, CLDN7, PDZK1IP1, RP11-761N21.2, TACSTD2, TCN1, KLK8, YBX2,
KRT23, ELF3, KRT25, MYB, ANTXRL, CLDN4, PNLDC1, MUC1, EPCAM, DCD, SLC6A10P, TFCP2L1, KRT19, HOXD13, RBBP8NL, ATP2A3, AZGP1P1, LAD1, DRGX, FOLR1, OLFM4, GABRP, MAGEB4, MUC5B, KRTAP3-2,
PRAME, DUX4L9, CALML5, EVPL, KDF1, MB, HOXC11, ESRP1, PSORS1C2, RAB25, KRT15, PROM2, CTD-2575K13.6, SCGB1D2, SERINC2, MAZ, PRLR, EPHX1, OVOL1, LOC440461, MSMB, TRIM29, ZMIZ2, IL17RB, PRKCSH,
SPDEF, PKP3, TAGLN2, SPINT1, KLK1, DOK7, EEF2, SLC28A3, C6orf15, KRT73, BPIFA2, CD24, PITX1, MMP15, CRYBG1, MAB21L1, GRIN2D, TRIM28, TUBB3, MFGE8, FIGLA, GREP1, PLPPR3, EN1, PERP,
YKT6, CHST8, EFNA2, KRT6B, SLC5A8, TRIM67, LGR6, HDGF, PRSS21, DPYSL3, GRB7, ABCA13, LINC03040, JUP, CXCL10, TDRD5, ST14, CHRM2, CTSD, CTAGE4, MELTF, BAG6, ANO9, AC005077.14, APH1A,
SEC61A1, NGFR, KRT71, CEBPA, HOXC10, TNF, POU4F3, C1QL4, NPNT, TUBB7P, ADAM15, KIF12, PRRC2A, POLD2, LRRC26, EPS8L2, ZBTB7B, PTPRS, VIT, DBN1, RP11-374M1.11, VWFP1, IGLON5, CD109, LAMP1,
SUSD5, CAMP, LIPK, LSR, USP5, GRHL2, P4HB, SMG5, RGMB, KRT5, MAB21L2, MAST2, EPHB3, FRMD7, SBK1, PTPRF, RHOV, CAPN1, VTCN1, NECTIN4, SERPINA3, RARRES1, AKT1, HLA-C, ARF1,
CDC42BPG, STRN4, TUBB2B, TTYH3, MUCL1, EBF3, RAVER1, FADS2, TMEM238, CTC-479C5.11, AC004159.1, DENND1C, PRSS8, KIF21B, ELF5, FSCN1, TP53I11, GPC2, AC003958.1, KRT41P, RP11-282M16.1, RP11-286B5.1, AC006499.4, SF3A2, PLEKHG4,
MTND4P6, SREBF2, RP11-468E2.6, F11R, PPAN-P2RY11, HAPLN3, CRMP1, APCDD1L, CACNA1H, RIPK4, TUBB, EIF4G2, DEF6, ARHGEF5, STAT3, CACNG4, PCBP4, VAT1, GMIP, CYP4Z1, TNNI2, CIMIP2C, HCAR2, EIF3B, DDR1,
ATXN2L, STXBP2, DPYSL5, NXPH4, CYBA, ITPR3, SLURP1, AFAP1, TRAF4, FXYD3, UBA1, RPN1, FXYD6P1, SLC39A7, TSSK5P, RP11-330M2.3, CAMSAP3, ARHGAP33, RPL41P1, XKR7, HNRNPL, VANGL2, VAMP8, GPRIN2, AGRN,
PLEKHS1, GRAMD1A, SDR42E1, S100A14, RPS2P5, CELSR3, AC079987.2, RP11-844P9.2, MAN2B1, LDB1, MAGED4, RP11-811J10.1, IGSF3, PRPH, MAGED4B, PLXNB2, LRRC14B, CNOT12, CLPSL1, RAC3, AQP2, KRT87P, RRBP1, ACLY, DSP
